Organism: Homo sapiens
Source: Harmonizome dataset HMDB Metabolites of Enzymes
Set type: metabolite
Association: protein-metabolite associations by manual literature curation
Measurement: association by literature curation

Genes (34):
PNPLA3 PLB1 LIPC LPL APOA4 PNLIP MOGAT2 LIPG CES1 PNLIPRP1 DGAT2 CPT1A MTTP MGLL CPT2 MOGAT1 CPT1B APOA1 LIPE APOB APOE CD36 PNLIPRP2 APOA5 APOC3
LIPA P4HB MOGAT3 LIPF DGAT1 CETP CEL PNPLA4 SLC27A1

Gene set: TG(20:0/22:4(7Z,10Z,13Z,16Z)/20:3n6)
Link: http://www.hmdb.ca/metabolites/HMDB46037
